Set: anthrax
Species: Homo sapiens
Database: Harmonizome dataset GeneRIF Biological Term Annotations
Set type: biological term
Association: gene-biological term associations from literature-supported statements describing functions of genes
Measurement: association by literature curation

Genes (19):
ACTR2 ACTR3 ADA ADAMTS13 ANTXR1 ANTXR2 ARAP3 CASP1 CXCL8 EMILIN1 EMILIN2 EXOC6 IL1B IL23A LRP6 MTSS1 VCAM1 VWF ZFP36
